# uridylyltransferase activity

Organism: Candida dubliniensis CD36
Source: Gene Ontology annotations
Aspect: molecular function
Evidence codes: IEA electronic annotation

Catalysis of the transfer of an uridylyl group to an acceptor.

Genes annotated directly (1):
- UAP1 (UDP-N-acetylglucosamine diphosphorylase): enables, IEA

Identifier: GO:0070569
Synonyms: uridyl transferase activity; uridyltransferase activity
Parent terms: is a nucleotidyltransferase activity
